Organism: Homo sapiens
Source: Enrichr library Rare Diseases GeneRIF Gene Lists
Set type: genes associated with a disease
Resource: https://www.ncbi.nlm.nih.gov/gene/about-generif

Genes (15):
- ADK (adenosine kinase)
- ASIC1 (acid sensing ion channel subunit 1)
- BRAF (B-Raf proto-oncogene, serine/threonine kinase)
- CD200 (CD200 molecule)
- CD47 (CD47 molecule)
- MIR146A (microRNA 146a)
- MMP9 (matrix metallopeptidase 9)
- MTOR (mechanistic target of rapamycin kinase)
- NPRL3 (NPR3 like, GATOR1 complex subunit)
- PANX1 (pannexin 1)
- PANX2 (pannexin 2)
- TRPC1 (transient receptor potential cation channel subfamily C member 1)
- TRPC4 (transient receptor potential cation channel subfamily C member 4)
- TSC1 (TSC complex subunit 1)
- TSC2 (TSC complex subunit 2)

Gene set: Focal cortical dysplasia of Taylor
